# Transport of gamma-carboxylated protein precursors from the endoplasmic reticulum to the Golgi apparatus

Organism: Rattus norvegicus
Source: Reactome, Enrichment Map gene sets
Note: members projected from human orthologs

Genes (9):
F9, Pros1, F10, F2, Proz, Gas6, F7, Proc, Bglap

Identifier: 10184481
